Organism: Homo sapiens
Source: Harmonizome
Disease- or phenotype-causing gene mutations for heritable human diseases or phenotypes curated from biomedical publications

dystonia, dopa-responsive, due to sepiapterin reductase deficiency: SPR
aplasia cutis congenita, reticulolinear, with mmicrocephaly, facial dysmorphism and other congenital anomalies: COX7B
sed, maroteaux type: TRPV4
mitochondrial dna depletion syndrome 11: MGME1
immunodeficiency, common variable, 7: CR2
{sezary syndrome, somatic},: BCL10
{autism susceptibility 7}: AUTS7
{malignant hyperthermia susceptibility 4}: MHS4
wagro syndrome: WAGRO
schizophrenia, neurophysiologic defect in: CHRNA7
diamond-blackfan anemia 7: RPL11
acatalasemia: CAT
{stroke, hemorrhagic}: ACE
estrogen resistance: ESR1
immunodeficiency 14: PIK3CD
?pancreatic endocrine tumors: ST11
treacher collins syndrome 2: POLR1D
hepatocellular cancer, somatic: PDGFRL
microcephaly and chorioretinopathy, autosomal recessive, 2: PLK4
progressive external ophthalmoplegia with mitochondrial dna deletions, autosomal dominant 4: POLG2
generalized epilepsy and paroxysmal dyskinesia: KCNMA1
[fasting plasma glucose level qtl 6]: FGQTL6
ectodermal dysplasia 11a, hypohidrotic/hair/tooth type, autosomal dominant: EDARADD
{preeclampsia, susceptibility to}: AGT, EPHX1
{diabetes mellitus, insulin-dependent, 18}: IDDM18
deafness, autosomal dominant 49: DFNA49
leukemia, acute promyelocytic, numa/rara type: NUMA1
myoclonic epilepsy, infantile, familial: TBC1D24
obesity, severe: PPARG, SIM1
gaba-transaminase deficiency: ABAT

Collection: OMIM Gene-Disease Associations
